Regulon: HDG1 binding targets (part 1 of 2)
Species: Arabidopsis thaliana
Database: Plant Cistrome DAP-seq (O'Malley et al. 2016)
Family: Homeobox
Product: homeodomain GLABROUS 1
GEO sample: GSM1925374
Assay: DAP-seq on native, methylated leaf genomic DNA
Peaks: 11647
Target rule: peak summit from 1,000 bp upstream to 200 bp downstream of the gene start

Genes with a peak near their start (4526):
AT2G32840, AT5G10110, AT5G38020, PDC3, MCCA, ARF17, AT5G24790, ABC4, GLP5, AT4G37440, AT5G41992, AT5G65320, APEM9, AT1G52870, AT1G52180, MSR1, HMT-1, AT1G19660, STOP1, AT5G39010, AAE13, RAD9, AT5G18490, AT1G57565, AT3G44230,
AT1G17200, AT2G28507, AT5G35605, NDT1, AT3G44840, AT3G45690, AT3G06868, AT1G69090, AT3G02890, AT4G12650, AT3G24690, XGD1, AT1G56415, ABCG39, AT5G62420, AT5G15510, AT5G16640, SWEET8, AT3G17850, GRX480, AT3G18950, AT1G80640, RDUF2, AT1G19450, AT2G16630,
AT2G04115, AT5G55508, AT1G26799, AT3G10290, BASL, AT3G49305, AT2G36130, MTO1, LBD39, AT4G00610, BIN2, SEN1, AT5G05120, AT5G61820, AT3G27320, AT2G12646, PRPL35, AT2G32240, ROT3, AT2G23540, DRB5, HKL3, ROPGEF3, CYP711A1, AT5G42940,
NOGC1, GAUT14, AT4G33960, AT1G68490, AT3G29785, AT3G58230, AT1G08170, AT2G40130, AT4G16563, ICDH, AT5G24430, AT5G20447, GONST3, ATM, AT5G25990, ABCC14, AT4G15061, ADCL, CIP1, AT1G78020, RABA1b, AT2G41130, AT3G01185, AT2G20050, GH9B8,
bZIP75, FMA, AT1G15280, AT1G45332, AT5G24690, RGLG4, EXO70E2, AT4G18340, AT5G05240, AT3G49890, RIP5, GolS6, HTH, AT1G02320, AT5G40900, AT5G16500, AT2G23755, AT4G25835, SCRL18, LPR1, HB24, TPR12, AT4G15730, AT3G50230, RFNR2,
BBX14, DPMS2, VIP5, NF-YC8, GPAT3, AT5G64910, SP1L5, POR, AT2G04440, AT1G18160, SHB, AT1G75590, AT3G55910, PIP2;8, AT3G44820, AT3G23040, CIPK4, CRK4, NET1C, AT1G35510, AT2G03010, AT1G59800, AT1G72852, IDL5, AT4G15520,
AT1G26798, GLE1, AT5G55855, AT3G23255, AT5G48970, CCB4, AT2G32450, AT2G11910, RRP41L, GPAT2, AT3G49810, AT5G44562, EXPA23, AT3G10815, AT3G57790, AT5G55750, AT1G48953, ASL1, CYP705A1, RLK, SHH1, SYP21, HSD3, AT3G50730, AT1G50732,
KT5, ABCA2, RGL2, PPOX, RXF12, AT1G29790, SEN2, AT3G23175, AT3G13950, AT3G20380, PLP4, LBD16, ATMYC1, DTX35, AT4G04745, AT5G20260, SDHAF2, CKL6, AT5G23390, AT1G54410, P4H13, AT1G65010, AT3G53550, AT5G47380, EPF1,
AT2G31425, AT3G17800, AT1G11360, AT2G02910, AGL48, KCS6, AT4G40011, AT1G67760, LHT7, AT3G58240, PnsB5, EXO70G1, AT1G80520, XCT, SOS4, AT2G26730, AT4G24590, AT3G49440, MYB113, SUVH7, ALDH3H1, AT4G38670, AT1G23950, AT3G28850, IQD29,
TRM23, AT1G10390, WRKY6, AT2G25050, AT1G62225, AT5G14410, ZPR4, AT4G10080, AT5G05282, AT2G35310, AT3G10770, AT3G30730, AT4G36550, AT2G32340, AT5G66658, c-NAD-MDH2, AT2G37420, RHD1, AT5G10660, AT2G43540, SK10, AT5G50423, ALDH12A1, AT3G26742, AT5G27606,
AT1G67210, AT1G65484, SK2, AT3G30235, ARR3, CYCP3;2, AT4G18670, AT2G40745, RAT5, AT5G20030, AT2G43260, AT5G01365, CLO4, MYB15, MYB98, PAD3, AT3G14520, AT1G47340, AT1G49560, KAT2, AT5G55856, AT4G32230, AT1G50680, AT2G32970, AT5G17730,
SK13, AT5G49760, AT4G10695, GAE1, AT2G37910, AT1G21050, AT5G57860, AT3G10300, AT4G04880, CRK18, HDG11, AT1G52695, GSTF14, AT3G18779, MIR417, AT1G27250, SSI2, AT4G09190, GSTU5, TPPB, AT4G08530, AT4G14548, AT5G06560, AT2G05812, AT3G61827,
XXT3, AT3G18450, AT4G28780, AT2G14835, AT2G37780, AT4G10390, PPH, AT1G10745, LPPepsilon2, CAM3, AT5G19090, RNS1, OFP6, WRKY49, AT4G38810, SHM6, SUC5, AT1G59835, AT2G27710, AT5G54360, AT1G49730, AT2G36325, MIR822, AT3G23450, AT2G18010,
AT4G33985, BGLU19, AT3G18952, AT3G31430, CYC3B, PPa3, AT1G30020, AT1G26530, AT4G19940, EP3, SWEET7, AT2G42080, RWA4, BIP1, MIF3, AT1G36050, AT2G41920, AT3G60700, AT1G62780, CEP1, AT1G60783, AT3G60690, AT3G56810, AT4G31630, AT2G43930,
CRK, AT1G77700, AT2G29780, AT2G18560, AT3G50925, AT3G25400, BRI1, AT2G19390, DBP1, AT1G01840, MYB21, AT3G07660, AT3G46901, AT2G36860, AT1G68500, AT5G46070, AT2G19780, SPA2, AT5G57747, PAB5, SDR2, AT5G51770, AT3G26390, AT5G15240, AT1G27213,
AT5G54790, AT2G20420, ZIFL2, AT3G50900, AT2G02570, AT5G41180, QWRF4, RIC7, AT3G13760, AT1G67390, AT5G10800, AT5G49900, AT5G44900, AAP8, PLDDELTA, RH8, SKS6, PP2-B5, AT5G46040, AT2G33490, AT2G03380, CIL, BZS1, AT1G76510, AT1G04780,
ATCHX1, AT4G32295, AT5G63260, AT2G31730, AT5G51490, AT5G02370, PUM3, AT4G31660, CCS52A2, RCY1, AT1G70150, AT1G18290, AT2G34820, TS1, AT3G07320, MES10, AT1G78476, CSN5B, AT5G65820, AT2G21727, AT1G63840, AT3G21690, AT1G09645, IGPD, AT1G17400,
AT4G35710, AT3G16851, AT4G32800, AT3G53342, AT3G62650, SGP1, AT2G23360, UNE10, PUP5, AT3G23880, AT3G14205, AT5G08510, AT3G30778, AT4G21213, ATP-PRT1, ORP3C, DXPS1, MUB1, BAM7, MIF1, TRZ1, ALL1, CYP72C1, DPBF2, AT5G48980,
GTG1, AT1G30990, AT1G20690, GDAP1, AT3G16370, CXE16, AT5G37473, AT3G55390, AT1G20735, AT3G45940, IPT4, AT5G63087, SRF6, RL6, AT2G02720, AT2G45700, SDR4, AT1G65900, AT2G23100, AT4G22870, AT1G10586, AT5G62760, AT5G15500, AT4G30090, AT3G45490,
AT1G13930, AT4G12540, LCR38, AT3G20395, AT1G66190, AT3G44570, CYP71B25, AT2G28200, NRPB6A, GH9C2, AT2G40233, EB1B, DA1, TUB8, AT1G77280, AT1G20360, LBD20, AT5G06800, AT1G15470, FBS4, SAM-2, sks16, MYR1, AT2G45300, MYB111,
ETC2, NOI, AT1G14460, AT5G38610, AT5G50915, AT4G00467, LTPG2, AT3G23940, AT1G52350, AT3G59260, AT4G23780, TSB2, AT1G53345, FBA8, AT1G75620, AT5G49710, ACT11, NAC099, AT5G29050, PRS, AT5G64341, AT4G31136, AT3G45840, AT4G23740, AT1G47810,
AT1G26890, AT1G27110, SCL13, AT3G22350, PRR9, AT4G37660, AT5G28610, AT5G67120, ARF18, ACD11, AT5G57625, AT3G16080, FUG1, AT1G74990, AT5G11412, AIR9, PPa4, AT5G65166, MAKR6, CYP76C3, RR19, AT5G62620, LINC4, APS4, AT1G19620,
AT5G13825, AT5G02650, AT5G50420, AT2G40580, EXPA1, SYP111, AT5G01881, AT5G57123, ASY1, AT2G25270, ZF3, TRM24, AT5G45670, FaTA, WRKY59, VND1, AT5G54660, AT5G53144, TPX2, AT5G48657, BG1, AT4G00872, AlaAT1, AT2G34700, YUC7,
AT1G64300, PPR40, AT1G01500, AT1G52440, AT1G03070, USPL1, TSC10B, AT2G05320, NAC070, AT3G55580, AT1G78310, AT3G11860, AT5G17073, ATS1, GA3OX3, AT5G05800, AT5G49200, CYP79A2, BCAT-1, AT4G17483, AT4G08073, AT1G63480, AT4G26385, AT3G59870, ARABIDILLO-2,
ALB1, AT2G24620, SFGH, PUM4, AT5G07490, PBRP, AT1G32700, CDPK1, DRD1, AT5G12350, CIPK25, TPPJ, AT1G48080, AT5G08200, AT1G26620, ATM1, AT5G37890, AT1G12020, AT1G22410, NPG1, AT5G64850, AT3G57030, YUC5, IQD31, NEDD1,
MYB22, AT4G03130, AT3G54730, TIM9, AT1G53190, AT1G30800, AT4G37235, AT1G36310, AT3G25577, AT2G43440, AT4G31680, AGP14, DD46, GATL10, AT1G30690, AT1G21070, AT3G47160, PEX11C, AT3G21360, CDC20.3, AT1G56090, AT1G12150, GH3.1, AT4G23090, SUVH2,
CIPK12, ATTPPA, AT5G26717, AT5G05945, IPP1, TRM28, KRP2, AT3G43980, AT1G26680, AT4G30060, AT3G57420, CSLC12, AT4G00170, AT4G10970, AT1G24140, UMAMIT17, AT1G56690, PAS1, AT2G17150, SUS5, AT1G47470, MS2, AT1G02070, AT5G46710, FIB2,
AT2G43850, CLE19, AT3G22421, ARF8, AT1G75891, AT2G43730, AT4G26280, AT3G26511, TET15, AT4G02120, SAC8, AT2G01560, AT1G54010, TBL38, RLP4, AT1G69080, THH1, AT5G33330, AT1G01305, LRP1, AT4G26288, RRF, ARV2, AT5G45910, ACA2,
AT5G19110, MC9, LCR73, AT5G06270, AT1G49290, AT3G57010, AT2G28020, AT5G45630, AT4G00070, HCD1, AMR1, AT2G44210, AT1G31130, UGT76E1, AT1G43666, AT3G56060, AT5G65575, AT2G39520, GP ALPHA 1, AT5G50830, AT1G72210, AT2G26110, AT5G45700, AT5G18650, AT5G02980,
AT1G08035, AT5G42720, AT5G63940, AT1G61660, AT3G50170, VOZ1, AT1G36150, AT3G28720, AT1G53200, AT4G39900, AT1G18270, FIP37, AT1G48070, AT3G62790, AT4G31640, LCR22, AT2G02520, AT1G72200, AT1G72855, AT5G37560, AT3G05990, CRK26, TT4, AT5G08505, AT3G59650,
UBP12, AT3G32160, UXS4, AT2G17590, MIR169f, PRORP2, AT3G30845, AT3G15115, AT1G70080, AT4G17280, AT1G47330, AT5G42235, STY8, SNX1, AT2G03370, AT1G64385, VDAC1, GTE6, GAE4, AT1G53285, AT4G24060, UND, RALF23, AT4G23870, HDG8,
HMG1, AT5G03130, TLP2, AT1G18340, LCR41, FOLB1, AT1G22040, AT1G73950, OFP5, AT1G70200, IND, LCR84, AT2G22420, AT2G47350, ARFA1F, CDT1, GAE5, YSL1, AT5G03020, AT4G19450, AT2G22942, AT2G11852, AT3G12190, AT2G42425, AGL31,
MAP1B, GLX2-1, AT3G04200, CDKB1;2, AT5G38195, AT4G39760, EDA39, AT3G28520, AT4G39050, AT1G69900, ALDH3F1, AT3G56740, ATML1, PLP9, AT1G62770, GAE6, AT3G16840, CLE8, AT1G62970, ARA4, AT3G29970, AT1G53282, AT1G22830, AT1G52330, PLP5,
AT3G27350, AT3G62080, AT3G52561, AT3G01580, CRF1, AT3G03670, NF-YB4, XRI1, AT1G12850, AT5G66950, ABCG12, PRA7, GER1, AT1G33680, AT5G24830, ABCG32, SHP2, RGP2, PLDGAMMA1, TBL26, AT5G38840, EDA11, ATP3, GUS1, ABCG18,
bZIP16, AT5G67540, AT3G06130, RGP1, EXL2, AT5G11000, AT3G02080, AT3G28940, AT1G34640, AT1G58602, AT5G34780, DL1D, AT3G62780, AT3G10720, AT5G06350, AT1G05990, AT3G03100, Fh5, HHP5, AT3G13900, AT5G14230, LCR42, AT5G66230, AOC3, SRS5,
HTA12, AT3G14870, AT4G24930, AT3G15710, FLA1, GPAT4, AT4G22660, AT2G41120, TRM8, CYP705A3, TBP1, AT1G66330, MP, AT1G62220, AT1G71870, FUS6, AT2G31035, BRXL4, BSK10, AT1G60525, AT5G55600, GRF1, PBCP, HIPL2, NF-YC6,
AT2G21580, SPL2, AT5G39530, RALFL22, ATXR2, PRP4, FUT8, AT3G61610, AT3G28690, AT3G14860, AT5G03030, LTPG1, AT3G12510, LCR28, BT5, AT3G02270, AT3G26960, YSL5, CSLB01, CYP96A10, AT3G59910, FC1, RTFL5, NAC050, AT3G11600,
KOB1, QRT3, MIR169c, SUS6, AT5G45920, AT3G24210, AT3G46470, CYP71B2, AT5G57730, COI1, AT3G54240, AT4G22460, AT1G15620, AT5G23480, AT2G14846, AT5G64342, DOG1, AT1G42980, AT4G37690, AT5G52150, CLL1, AT1G02290, AT5G03500, AT4G16765, AT1G36960,
ALMT6, AT5G02815, AT3G10595, WRKY12, AT1G48230, AT4G14290, AT1G67780, GPDHC1, AT1G64450, MEE62, AT3G03400, AT1G60130, MOT1, ARF13, AT5G16350, AT2G20170, XTH5, AT5G10310, AT1G04490, AT1G78500, PDF1, SWEET14, AT5G44250, AT1G17410, AT4G33740,
AT1G69360, AT3G21170, cPT5, ORC3, AT5G03600, AT2G33509, ABCG24, AT3G03773, AT3G48210, SCAMP4, AAPT2, eIFiso4G2, AT3G27910, AT5G25530, AT5G51260, CYCD6;1, AGP30, AT1G67000, GRP2B, AT1G19160, AT1G49330, WSD1, BGAL7, BSK8, AT3G43670,
JAL22, LEA14, GA2OX7, AT5G61040, RLP44, AT1G60760, AT1G06100, AT3G62120, AT3G22800, HTA13, CKL13, CPK28, AT4G19720, AT4G23885, AT1G10747, emb2734, AT3G56370, CAT7, bZIP6, SIP1, FHY3, AT4G39830, AT3G54000, WRKY17, AT4G29690,
AT3G13435, AT5G41250, AT1G77650, HIS1-3, AT1G50630, AT2G36580, AT1G64430, AT1G52460, AT3G10900, AT1G01310, AT4G39530, AT4G19220, AT5G50050, ADS4, AT1G30090, AT3G45470, AT2G40570, PRD3, AT1G22800, ECA2, AT3G27865, AT4G19150, AT4G13690, AT1G61770, AT2G17160,
AT1G63220, AT1G26797, AT5G52280, AT5G24210, AGL72, AT5G52610, AT3G49550, ARO4, AT5G60400, AT5G54480, ACA8, AT4G21630, CLASP, LYK3, PUX4, AT3G15960, AT3G50200, AT1G68552, AT5G22140, AT5G40470, AT5G53780, AT1G11185, AT1G52155, LSU1, AGO9,
AT1G20590, AT1G63290, XBAT32, ABCB1, AT3G15490, AT1G33820, MDHAR, AT1G11950, AT4G22730, AT3G56260, AT5G41071, FAS2, AT1G71710, CAX7, PUB9, AT-HSFA5, HS1, AT1G05270, TRM12, REV1, AT2G21380, YLMG1-2, AT5G25100, AT4G34975, AT4G11430,
AT5G38910, AT3G29140, AT5G54370, TBL18, AT2G05914, DDB2, HDA6, AT3G47910, GolS5, ASL5, AT3G49880, MYB55, IAA29, AT2G15610, AT3G17740, AT4G36850, AT1G36950, AT4G11870, AT2G44304, ftsh7, AT3G46760, BON2, PIP2;4, GATL7, AT5G18420,
ECHIA, AT3G16680, AT5G36080, PC1, GA20OX2, AT5G22150, AT4G21970, RABG1, AT4G17765, AT1G01180, AT1G47740, QUL2, AT2G16990, AT5G40790, AT1G67350, AT2G38550, XYP1, ASG2, ABCG15, AT5G58620, AT5G10560, AT1G32470, PIP2B, PDH-E1 BETA, AT1G04970,
AT2G40760, AT5G23700, AT1G63140, AT1G60545, KAI2, AT4G09170, MYB17, AT4G15160, CASP3, cPT8, AT3G46810, AT5G60390, AT3G03210, AT2G22070, AT4G22785, AT3G59950, BTI3, AT5G44578, ABR1, AT2G37600, CYP78A5, AT1G53210, MYB40, GAMT2, AT4G02170,
AT3G48180, AT2G04305, AT3G29410, AT4G30880, AT4G38030, AT4G34588, AT4G15460, AT3G50720, AT4G38310, AT5G54350, AT4G18570, AT2G26267, GolS10, AT5G07225, AT2G29040, DML2, AT2G02960, PAH2, AT5G10910, IQD16, AT3G21670, AT3G19200, PRF1, SCL5, AT3G44690,
MYB2, AT4G18970, AT3G05300, MEB2, TLP1, ENT6, SDP6, AT4G00910, AT5G32440, AT1G11145, AT1G75880, AT2G37130, AT4G23760, AT4G10660, GDU2, TLP10, AT1G48190, UAP56a, DEG11, MUB5, AT3G60420, cPT6, AT1G56130, AGP41, BEN1,
GL2, XYLT, AT1G19320, AT3G43420, KCR2, AT3G28410, HB17, AT1G50070, AT5G08540, LHT1, MDP40, AT5G51780, AT1G64830, RK3, AT5G66211, CYP707A4, B ALPHA, AT5G11080, AT5G58520, AT5G05330, HWS, GH9A1, AT3G46270, TCP15, AT5G46530,
BCAT3, AT1G80470, AT5G01120, AT3G44240, PSKR1, AT3G61290, AT5G25020, AT5G57400, KCS3, TAFII21, AT2G44410, AT4G14300, RTFL19, AT5G65440, GALS2, AT4G10603, AT2G10921, CYP79B3, AT3G16432, MLO3, HA3, MPPBETA, AT5G01110, AT1G57777, AT5G67130,
AT5G16235, AT2G21570, AT2G22030, AT5G07330, MPK20, AT5G65570, AT1G23340, ARSK1, ANAC087, AT2G27950, MSR2, XTH6, TI2, AT5G24500, GA20OX3, CYP71A25, EMB3129, ZF14, AT1G14180, AT1G17960, SQE6, RPS1, PLPB, AT1G77880, AT2G19970,
AT5G19095, AT1G73602, BPA1, AT1G79030, AT3G45638, AT3G48390, AT2G37440, AT2G03320, SCRL8, AT3G45850, AT3G28260, CESA6, AT5G22791, AT4G39170, AT3G01270, WNK6, UMAMIT4, AT2G04680, AT2G03821, AT3G46904, AT1G13970, SNG1, AT2G40815, PEPR1, MKK7,
RGE1, AT5G07620, AT1G30820, STS, AT5G61330, AT1G32360, AT2G10537, NEK2, AT1G21590, AT1G55700, AT1G50050, SMO1-2, SFR2, AT3G50520, AT1G19240, AT5G25820, CML23, AT2G17960, AT4G03140, ARI12, AT2G17600, AT1G49700, NAT7, AT1G04700, AT5G11310,
AT5G07230, UGT84B2, AT1G75050, TOPP8, AT5G57035, AT3G22220, AT5G63905, AT5G01712, G18F, AT5G43420, AT1G71320, RALFL11, AT4G18940, AT1G65180, AT2G18360, AT5G16170, SMG7, ROC7, PETC, AT3G48970, AT2G20400, AT3G19500, AT2G26720, MYB70, AT1G04684,
AT5G01710, ERF53, AT1G66460, AT2G32600, AT2G25450, SWEET1, PAP29, AT3G55420, MYB117, STY46, AT1G30860, AT2G39400, AT5G04020, HB6, AT5G42050, AUG2, AT4G21060, AT1G06002, LTP4, AT5G49555, TED3, AT5G23380, NRAMP6, RBP47C, AT2G24693,
AT4G12432, emb1507, AT1G05970, AT1G11120, AT3G62499, TRM4, AT4G36980, AT1G48095, SLP3, FLA13, HB23, AT5G02530, AT5G61970, AT2G04920, AT5G11090, GATL3, AT3G10760, AT5G04480, Phox3, AT1G31720, KCS8, AT5G28720, UPL7, AT5G38820, NRT2.4,
LPLAT2, AT5G48560, AT1G54445, AT1G20970, PGR7, DAF1, AT1G62760, AT4G10845, CIP111, GCR1, AT1G24130, AT2G43610, BGLU1, AT3G43220, CYCA3;4, AT5G05190, AT4G03965, AT5G43540, LINC2, AT1G56418, AT2G31940, AT2G22955, ELO1, AT2G30220, CPK15,
MUR1, AT1G63470, AT5G01740, IAMT1, AT1G22180, AT4G01210, TBL45, AT1G29870, THI2.2, AT3G53400, LCR49, ARL, TIFY10B, AT1G47655, ABCG9, AT2G28680, AT1G69060, AT1G05310, TSK, PAI2, AT2G02700, TBL2, ABCB7, ABCI7, AT5G62890,
AT5G24230, AT1G10850, TBL25, CSTF77, SLK2, NUDT18, AT1G30670, AT3G58570, AT3G44830, AT2G34350, BGAL5, PRB1, NIK2, AT4G08240, AT4G32290, CIA2, SDG4, MKK6, AUF1, AT1G05440, TIM17-2, TOR1, TASIR-ARF, AT3G06778, AT5G19240,
AT4G05270, AT4G37480, UMAMIT10, AT1G14390, BG3, AT2G29430, ERD2, AT5G61260, AT1G76830, LBD8, PYD1, AT3G27520, ARI14, ATS2, AT4G33565, STN7, AT5G37620, CRCK2, AT3G09020, AT5G38350, AT1G64405, CYP81D5, AT4G00420, APR1, AT5G25950,
AT4G15470, AT5G39200, AT3G52620, AT5G49170, MAP65-1, AT1G14600, AT1G14210, AT1G59453, CPK30, AT5G64710, AT3G13686, FUT5, AT4G12670, AT3G23540, AT2G01460, LCR72, AT1G66880, BHLH101, NCED2, AT1G19410, AGO4, AT3G55677, AT1G26270, AT5G03705, CIPK16,
AT1G19530, AT1G61230, AGP15, BLH6, MAN2, AT4G18920, DL1E, AT3G27835, LEC2, AT1G69550, AT5G45530, GRXS17, AT1G78810, AT2G47370, AT3G54550, AT3G27200, AT3G11560, SUVR4, PUB29, AT4G01925, AT1G67510, HAT3, AT5G05840, AT2G36470, INT2,
AT5G10200, AT3G16780, AT3G19100, AT3G17155, AT3G48950, PP2-A3, PIP1B, LCR29, AT2G16250, AT1G14240, AT1G68620, AT1G29670, MLO10, XYL4, SCPL9, WIP3, AT1G27100, LCR36, AT5G37950, MYB64, AT3G45110, AT2G47485, AT3G56160, MLO2, GRP23,
AT5G62800, PLA-I{beta]2, AT4G24330, AT5G55180, AT5G64343, AT1G47610, AT2G42100, AT5G64870, XPB2, AT3G05110, VTI13, PHS1, AT3G14260, AT5G58530, ACS5, AT2G22821, AT3G28780, ELP1, AT1G77810, AT1G30320, AT1G32780, AT2G16380, AT5G01290, WIT2, AT4G35510,
AT4G32790, AT1G27850, AT5G36920, AT4G23730, AT3G54780, RLP26, AT1G55360, PDLP1, tny, AT5G16160, AT4G11940, AT1G12030, UGT84A2, AT4G07675, AT4G00590, AT3G28770, ABI2, AT4G01703, AT4G23490, XK-1, MAPKKK20, AT5G49215, CPL3, AT2G04280, AT3G04470,
AT1G33055, AT4G32370, AT1G34470, NAPRT2, AT2G27505, PUM15, AT4G26020, AT3G21300, RALFL13, BGL2, AT3G59730, AT4G32020, GSTZ2, ATCSLA09, AT4G39470, AT3G07270, AT1G55050, AT4G11860, NAI1, SBT1.3, VHA-A1, AT4G19112, AT2G46550, AT5G54940, PORA,
AT4G11770, AT1G05320, AT2G42110, AT1G19600, AT4G10450, RALFL21, BZIP60, AT1G26880, CBSX4, AT3G11310, LCR75, AT2G24060, AT1G20880, AT1G73550, AT2G23920, AT4G01410, AT5G26360, AT1G31163, AT3G01516, RPF3, AT5G43830, AT2G36295, OFP14, AT3G59710, CAF1,
AT3G07730, AT4G08630, AT1G27220, AT5G01790, AT2G25185, AT5G61997, XPO1B, AT1G19000, SPS2F, AT3G23310, AT3G09870, AT5G26890, RAPTOR1, ABCG35, MBD11, PP2C74, AT2G27700, AT1G03100, NAC095, ASD2, AT5G55960, GAE3, AATP1, UBP9, AT3G04050,
CAX3, CYCB2;1, AT1G02300, ICR1, AT1G30190, AT3G19850, TIF3H1, AT2G42885, IQD5, NAK, sks4, AT5G42840, AT1G34160, LGT9, AT5G24010, AT2G02690, AT1G11850, AT4G17830, AT3G62097, AT1G79630, ARC3, AT5G50450, AT2G41250, AT1G12451, SPH1,
AT4G14050, AT5G55610, EXO70F1, GSK1, AT2G41178, RPA70C, AT1G65550, AT3G46310, PFK7, AT1G36390, TIM50, AT1G17310, AT2G25482, AT2G26810, AT3G01930, AT5G43040, AT1G64360, AT4G15242, RABA5d, ATBCAT-5, AT5G44440, MPK3, TRFL10, AT3G52860, AT4G22440,
AT5G44080, MYB11, AT2G30820, AT5G57710, ATX1, IDH-VI, AT2G30960, AT3G25750, UBQ10, DFL2, PUM13, CSLG3, AT2G18070, MSBP1, AT3G22260, AT5G64816, AT1G77310, AIR3, NF-YC12, VDAC3, AT1G14590, HB34, PRR2, AT3G10780, AT3G62940,
AT1G52910, AT3G62336, MAN1, AT2G04031, AT3G11230, SCL30, AT2G04080, AT3G30230, GRF4, AT2G09388, AT5G60350, MIR835, AT1G31040, MYB32, AT4G39670, AT4G20150, AT3G60780, ARF19, AT3G50050, AT2G35637, AT2G10608, AT5G56590, AT2G36930, AT4G22470, DIN9,
AT5G44705, UBQ14, TRM33, AT1G03103, AT1G51870, AT5G49350, MS1, RXF26, AT1G24430, PHOS34, NUDX1, LRE, QWRF2, UPL4, RABG3E, AT5G13070, AT5G60250, CLPB2, AT1G76270, AT1G74350, AT1G10000, SS1, AT2G21110, AT1G66045, AT1G68670,
AGO1, CSDP1, AT3G19410, ABCG25, HPR3, AT1G76050, RAD23B, AT4G01400, HIPP22, MSL6, AT2G04675, AT4G29530, AT1G29290, AT3G51950, AT5G47890, AT3G43580, PSRP2, AT4G10440, AT5G42110, AT1G19840, SEX1, HB-2, AT1G78170, OCT4, AT2G05970,
AT5G44260, AT1G08910, AT1G32190, AT3G27831, AT2G05410, AT1G44820, AT1G80120, AT1G30470, emb1138, AT1G48960, AT1G23390, AT1G71940, AT1G78940, AT1G75970, BGAL12, NGA1, AT3G01590, OPT6, AFB2, AT3G60770, AT2G39975, SWEET17, BGLU18, BIA1, AT2G28370,
AT4G21910, AT1G77790, PSBTN, AT5G27830, AT1G52325, GSL04, AT3G50780, AT5G04840, NF-YB1, AT4G01390, NAC067, ABCF2, ANN6, AT3G15070, YAB2, FH4, APS3, AT5G62350, AT4G05170, CYP78A9, EIL2, AT5G17820, ATSPS4F, AT1G55525, AT1G29620,
AT1G45545, PAO4, TTL3, TGA4, RALFL34, AT3G17225, XERICO, AT5G62260, AT3G45210, ATCTH, SDE3, AT2G41225, NUDX27, OMT1, AT5G59000, AT1G16750, AT5G05795, AT2G01818, AT4G39420, AT5G38830, AT4G12617, HEXO1, AT4G04632, AT2G29452, AT5G42000,
AT3G16895, AT5G52130, AT2G23060, ACO3, AT1G61353, AT4G05140, ABCB18, AT4G16165, WRKY75, AT2G36792, AT2G25370, HMA3, ATL4, AT5G28500, AT3G57200, AT3G12965, AT2G40250, QUL1, AT3G06090, ROS3, CNX3, AT1G69572, AT4G35850, AT3G42970, AT5G42232,
AT5G45475, AT1G04560, AT5G63350, CYP724A1, AT1G29020, AT5G45470, AT5G39220, AT1G02350, AT4G01330, AT3G28440, PBP1, AT3G54760, AT5G49390, AT4G20160, PAP1, AT2G37840, RIC6, UBC35, MIR869, AT3G10974, BG5, PME3, AT1G44674, AT5G21950, ASP1,
XTH16, AT3G29797, AT3G50710, SK16, AT4G16360, AT5G63170, AT5G27430, AT1G75400, AT5G11550, AT1G23500, DEG2, ASE3, JMJ14, PAR2, TPS1, AT2G39650, AT4G15955, AT1G19680, AT1G05930, AT4G14350, AT2G04045, AT3G08960, AT3G15518, LBD40, BAS1,
RVE2, AT1G03520, MEE16, AT5G38000, AT4G21926, AT5G51500, AT3G45252, FOP1, AT1G23100, AT5G06740, AT3G02880, AT2G46420, Tudor2, MIR391, AT5G27340, MBR2, AT1G77655, DME, AT1G64100, RSH3, AT1G64710, AT2G24310, AT5G23400, CSN5A, GID1A,
AT3G01250, AT3G27250, AT2G21340, AT3G10820, EXPA8, AT4G22110, SESA4, AT4G37950, AT1G57780, CIP7, AT2G28410, FAR1, GBF6, RPL12-B, GRP5, NDB2, AT1G80630, AT5G05250, BETA-VPE, AT4G28360, AT4G32240, MYB30, WRKY33, AT2G35585, AT5G13920,
AT1G76220, RWA1, AT1G50450, AT3G22180, RTFL6, AT3G45243, AT1G61065, SPO11-2, HB28, CYCD3;3, AT4G25070, CYCP4;1, AT5G42410, AT5G41401, NRP2, AT1G24068, MAPKKK7, AT5G04830, AT3G17400, WAV2, AT3G15470, SK1, AT5G22555, SnRK1.3, HOL2,
AT1G30170, ADK1, AT1G17970, AT5G40140, AT3G60660, AT4G28480, ANNAT3, AT4G02920, AT3G11320, AT1G70250, NDA2, CRK37, Cand2, LCR30, SPL9, AT3G21380, AT3G04040, APRL6, SHI, LOV1, AT5G61290, AT1G75090, PSB28, AT1G67300, AT1G13510,
RPT2a, CCR3, AT3G26510, AT5G57785, SS3, AT3G52710, AT2G28010, AT1G11660, DEG14, AT5G09800, FUC95A, MSL9, AT5G63230, AT4G37240, AT5G40270, AT2G47820, AT4G05265, SSR16, AT5G19030, AT3G49900, AT5G36200, RPN10, AT4G31930, AT5G01320, PFK1,
AT5G04760, AT1G51090, SWP, AT2G29500, AT4G12900, AT1G76170, AT4G03945, VSR2, AT4G22666, AT1G74870, AT1G10490, AT3G26590, AT5G35530, AT4G10160, AT3G17150, GATA11, FRB1, dNK, VHA-A3, AT3G17750, CRF10, AT5G65305, ATMPK8, AME3, MTO3,
AT5G23110, HVA22E, AT1G73350, AT2G20515, TT1, GAE2, NET1A, AT3G55900, AT3G42630, AT1G65920, NET4A, AGL26, PAP15, AT3G48208, FMO, GILT, ARAB-1, AT5G02580, OTP82, AT4G38820, AT2G22900, AT2G38610, AT1G76660, AT2G28460, CR4,
CIPK17, AT1G02630, ALPHA DOX2, AT4G08570, JAL33, PMT5, AT1G34575, AT2G20390, AGL33, AT1G76955, AT4G14020, CAT8, AT1G26773, LACS2, AT5G40410, AT4G33070, AT2G14690, AT3G05170, POK1, AT1G13130, AT1G54530, NAC080, AT1G77525, AT3G48298, BBX12,
OTP51, AT4G13370, AT5G39970, GAPCP-1, AT1G08210, XTH29, AT3G15260, BGAL14, WRKY4, AT5G41960, FAO3, NLP7, PUX2, TDR1, PEP7, AT3G09975, MLO9, AT4G08550, AT4G11930, AT1G68526, WPP2, GGT1, HDG2, AT4G05630, ARA12,
AT2G37650, AT5G03140, TH7, RTFL15, AT5G01570, SAG20, AT5G22430, RSL1, AT1G51300, AT1G31920, MAPKKK5, LECRKA4.3, ERF71, HB31, AT3G62950, SCRL27, FLA18, AT2G47660, AT1G07702, AT4G30570, AT2G02780, AT1G73380, AT5G26114, AT1G23710, AT1G72580
